microRNA set: histone H3R26 arginine deiminase activity (GO:0140798)
Species: Homo sapiens
Database: miEAA, GO Annotations indirect mature

microRNAs (33):
- hsa-miR-3675-3p
- hsa-miR-509-3-5p
- hsa-miR-211-5p
- hsa-miR-6826-3p
- hsa-miR-4755-5p
- hsa-miR-6801-5p
- hsa-miR-3128
- hsa-miR-4786-5p
- hsa-miR-4418
- hsa-miR-6849-3p
- hsa-miR-204-5p
- hsa-miR-8485
- hsa-miR-4713-5p
- hsa-miR-2467-3p
- hsa-miR-5006-3p
- hsa-miR-4728-5p
- hsa-miR-3926
- hsa-miR-4643
- hsa-miR-3158-5p
- hsa-miR-548s
- hsa-miR-6795-3p
- hsa-miR-6867-3p
- hsa-miR-3667-3p
- hsa-miR-4738-3p
- hsa-miR-335-5p
- hsa-miR-509-5p
- hsa-miR-3190-5p
- hsa-miR-6734-3p
- hsa-miR-6887-3p
- hsa-miR-629-3p
- hsa-miR-5088-3p
- hsa-miR-3678-3p
- hsa-miR-623
